Organism: Homo sapiens
Source: miEAA, GO Annotations indirect mature

microRNAs (451):
hsa-miR-6827-3p, hsa-miR-6783-5p, hsa-miR-26a-1-3p, hsa-miR-6806-5p, hsa-miR-548ai, hsa-miR-1252-3p, hsa-miR-4789-5p, hsa-miR-373-3p, hsa-miR-548ba, hsa-miR-329-3p, hsa-miR-5197-5p, hsa-miR-4436b-3p, hsa-miR-3148, hsa-miR-599, hsa-miR-548e-5p, hsa-miR-3120-3p, hsa-miR-6838-5p, hsa-miR-520b-3p, hsa-miR-5589-5p, hsa-miR-484, hsa-miR-1304-3p, hsa-miR-4432, hsa-miR-671-5p, hsa-miR-15a-5p, hsa-miR-17-3p,
hsa-miR-379-5p, hsa-miR-424-5p, hsa-miR-514a-3p, hsa-miR-539-5p, hsa-miR-302d-3p, hsa-miR-6735-5p, hsa-miR-6867-5p, hsa-miR-302b-3p, hsa-miR-181b-3p, hsa-miR-4662a-5p, hsa-miR-938, hsa-miR-1228-3p, hsa-miR-3689c, hsa-miR-181a-5p, hsa-miR-6779-5p, hsa-miR-1252-5p, hsa-miR-23b-3p, hsa-miR-636, hsa-miR-186-5p, hsa-miR-4758-5p, hsa-miR-130a-3p, hsa-miR-3652, hsa-miR-26b-5p, hsa-miR-1234-3p, hsa-miR-301b-3p,
hsa-miR-8081, hsa-miR-3650, hsa-miR-4710, hsa-miR-2114-3p, hsa-miR-512-3p, hsa-miR-99a-5p, hsa-miR-203a-3p, hsa-miR-4707-3p, hsa-miR-124-3p, hsa-miR-4635, hsa-miR-150-3p, hsa-miR-1238-5p, hsa-miR-6804-5p, hsa-miR-4309, hsa-miR-8485, hsa-miR-548z, hsa-miR-520d-3p, hsa-miR-365b-5p, hsa-miR-10a-5p, hsa-miR-1976, hsa-miR-4770, hsa-miR-6726-3p, hsa-miR-3171, hsa-miR-4726-3p, hsa-miR-320a-3p,
hsa-miR-33b-5p, hsa-miR-3160-5p, hsa-miR-500b-3p, hsa-miR-4481, hsa-miR-3666, hsa-miR-4722-3p, hsa-miR-670-5p, hsa-miR-7109-3p, hsa-miR-1-3p, hsa-miR-8057, hsa-miR-1908-3p, hsa-miR-450a-1-3p, hsa-miR-4756-5p, hsa-miR-4430, hsa-miR-4524b-5p, hsa-miR-7703, hsa-miR-548a-5p, hsa-miR-106a-5p, hsa-miR-1911-3p, hsa-miR-143-3p, hsa-miR-2467-3p, hsa-miR-33a-3p, hsa-miR-6758-5p, hsa-miR-5698, hsa-miR-23b-5p,
hsa-miR-6079, hsa-miR-6507-3p, hsa-miR-4514, hsa-miR-4764-5p, hsa-miR-548aj-3p, hsa-miR-6767-3p, hsa-miR-5571-5p, hsa-miR-504-3p, hsa-miR-640, hsa-miR-92a-3p, hsa-miR-93-3p, hsa-miR-4451, hsa-miR-1227-3p, hsa-miR-4767, hsa-miR-3116, hsa-miR-3122, hsa-miR-4262, hsa-miR-873-5p, hsa-miR-6134, hsa-miR-4747-5p, hsa-miR-4749-3p, hsa-miR-4650-3p, hsa-miR-570-5p, hsa-miR-935, hsa-miR-26a-2-3p,
hsa-miR-302c-3p, hsa-miR-4709-3p, hsa-miR-32-5p, hsa-miR-127-5p, hsa-miR-6780a-5p, hsa-miR-519c-3p, hsa-miR-6760-3p, hsa-miR-6800-3p, hsa-miR-1178-5p, hsa-miR-519a-3p, hsa-miR-607, hsa-miR-33a-5p, hsa-miR-1827, hsa-miR-548x-3p, hsa-miR-4455, hsa-miR-3941, hsa-miR-4793-3p, hsa-miR-4772-3p, hsa-miR-1272, hsa-miR-3613-5p, hsa-miR-548ah-3p, hsa-miR-384, hsa-miR-6830-5p, hsa-miR-532-3p, hsa-miR-6828-5p,
hsa-miR-6883-5p, hsa-miR-183-5p, hsa-miR-6499-3p, hsa-miR-8079, hsa-miR-195-5p, hsa-miR-30c-2-3p, hsa-miR-5011-5p, hsa-miR-4293, hsa-miR-548aa, hsa-miR-1260b, hsa-miR-6088, hsa-miR-7854-3p, hsa-miR-1250-5p, hsa-miR-423-5p, hsa-miR-646, hsa-miR-449c-3p, hsa-miR-1915-3p, hsa-miR-493-3p, hsa-miR-6742-3p, hsa-miR-922, hsa-miR-4284, hsa-miR-4692, hsa-miR-26a-5p, hsa-miR-483-3p, hsa-miR-519b-3p,
hsa-miR-4524a-5p, hsa-miR-4295, hsa-miR-488-5p, hsa-miR-520c-3p, hsa-miR-196a-3p, hsa-miR-519e-5p, hsa-miR-186-3p, hsa-miR-3960, hsa-miR-3671, hsa-miR-181d-5p, hsa-miR-5196-5p, hsa-let-7b-5p, hsa-miR-548ag, hsa-miR-1260a, hsa-miR-379-3p, hsa-miR-193b-3p, hsa-miR-190a-3p, hsa-miR-3161, hsa-miR-24-3p, hsa-miR-4668-5p, hsa-miR-6848-3p, hsa-miR-100-5p, hsa-miR-6785-5p, hsa-miR-1299, hsa-miR-489-3p,
hsa-miR-6727-3p, hsa-miR-1244, hsa-miR-92b-3p, hsa-miR-6879-3p, hsa-miR-4279, hsa-miR-20b-5p, hsa-miR-6077, hsa-miR-340-3p, hsa-miR-4534, hsa-miR-3145-5p, hsa-miR-335-5p, hsa-miR-6511a-5p, hsa-miR-6752-3p, hsa-miR-6843-3p, hsa-miR-4477a, hsa-miR-6867-3p, hsa-miR-218-5p, hsa-miR-4756-3p, hsa-miR-548au-3p, hsa-miR-1266-3p, hsa-miR-1321, hsa-miR-4536-5p, hsa-miR-6757-3p, hsa-miR-302e, hsa-miR-591,
hsa-miR-1343-3p, hsa-miR-500a-5p, hsa-miR-519d-3p, hsa-miR-19b-1-5p, hsa-miR-6787-3p, hsa-miR-2113, hsa-miR-8055, hsa-miR-503-5p, hsa-miR-4668-3p, hsa-miR-7107-5p, hsa-miR-875-3p, hsa-miR-1322, hsa-miR-375-3p, hsa-miR-4474-3p, hsa-miR-4731-5p, hsa-miR-3689a-3p, hsa-miR-548ac, hsa-miR-548d-3p, hsa-miR-362-3p, hsa-miR-23a-5p, hsa-miR-4438, hsa-miR-4476, hsa-miR-301a-3p, hsa-miR-18a-3p, hsa-miR-6513-5p,
hsa-miR-1236-3p, hsa-miR-452-3p, hsa-miR-4638-5p, hsa-miR-548j-3p, hsa-miR-1289, hsa-miR-4533, hsa-miR-548h-3p, hsa-miR-6072, hsa-miR-514b-3p, hsa-miR-1294, hsa-miR-4290, hsa-miR-3529-5p, hsa-miR-7151-3p, hsa-miR-6856-5p, hsa-miR-1910-5p, hsa-miR-6847-5p, hsa-miR-8087, hsa-miR-4467, hsa-miR-4746-3p, hsa-miR-342-3p, hsa-miR-155-3p, hsa-miR-497-5p, hsa-miR-30c-1-3p, hsa-miR-7843-3p, hsa-miR-7843-5p,
hsa-miR-1224-3p, hsa-miR-518a-3p, hsa-miR-548ae-3p, hsa-miR-2116-3p, hsa-miR-8072, hsa-miR-4699-5p, hsa-miR-3124-3p, hsa-miR-548ap-3p, hsa-miR-196a-5p, hsa-miR-5579-3p, hsa-miR-130b-3p, hsa-miR-1273h-5p, hsa-miR-17-5p, hsa-miR-3121-5p, hsa-miR-6083, hsa-miR-4539, hsa-miR-513b-3p, hsa-miR-181c-5p, hsa-miR-499b-3p, hsa-miR-21-5p, hsa-miR-6852-5p, hsa-miR-574-5p, hsa-miR-192-5p, hsa-miR-8063, hsa-miR-6736-3p,
hsa-miR-665, hsa-miR-6764-5p, hsa-miR-4271, hsa-miR-1245a, hsa-miR-520g-3p, hsa-miR-6778-3p, hsa-miR-4724-5p, hsa-miR-6891-3p, hsa-miR-8080, hsa-miR-4684-3p, hsa-miR-6753-5p, hsa-miR-661, hsa-miR-454-3p, hsa-miR-939-3p, hsa-miR-4708-5p, hsa-miR-20a-5p, hsa-miR-520e-3p, hsa-miR-1225-3p, hsa-miR-221-5p, hsa-miR-1265, hsa-miR-519d-5p, hsa-miR-3646, hsa-miR-6886-3p, hsa-miR-3919, hsa-miR-527,
hsa-miR-2278, hsa-miR-8082, hsa-miR-18a-5p, hsa-miR-6747-3p, hsa-miR-93-5p, hsa-miR-6895-5p, hsa-miR-6879-5p, hsa-miR-564, hsa-miR-4739, hsa-miR-3133, hsa-miR-302a-3p, hsa-miR-150-5p, hsa-miR-548aq-3p, hsa-miR-106a-3p, hsa-miR-5695, hsa-miR-4658, hsa-miR-4768-3p, hsa-miR-518a-5p, hsa-miR-196b-5p, hsa-miR-205-5p, hsa-miR-4673, hsa-miR-7-5p, hsa-miR-6128, hsa-miR-6890-3p, hsa-miR-4728-5p,
hsa-miR-181b-2-3p, hsa-miR-22-3p, hsa-miR-6823-5p, hsa-miR-4790-5p, hsa-miR-511-3p, hsa-miR-4688, hsa-miR-181b-5p, hsa-miR-4725-3p, hsa-miR-3199, hsa-miR-30d-5p, hsa-miR-7113-3p, hsa-miR-4632-5p, hsa-miR-1307-3p, hsa-miR-8073, hsa-miR-6089, hsa-miR-6741-3p, hsa-miR-1233-3p, hsa-miR-7106-5p, hsa-miR-1199-3p, hsa-miR-3928-5p, hsa-miR-1197, hsa-miR-4294, hsa-miR-603, hsa-miR-4761-5p, hsa-miR-4645-5p,
hsa-miR-3689b-3p, hsa-miR-6799-5p, hsa-miR-515-5p, hsa-miR-3155a, hsa-miR-642a-5p, hsa-miR-526b-3p, hsa-miR-6806-3p, hsa-miR-15b-5p, hsa-miR-4705, hsa-miR-4252, hsa-miR-323a-5p, hsa-miR-6507-5p, hsa-miR-3913-5p, hsa-miR-6876-5p, hsa-miR-5197-3p, hsa-miR-3682-5p, hsa-miR-3177-5p, hsa-miR-3135b, hsa-miR-216a-5p, hsa-miR-499a-3p, hsa-miR-548am-3p, hsa-miR-6840-3p, hsa-miR-561-5p, hsa-miR-365a-5p, hsa-miR-520h,
hsa-miR-548t-3p, hsa-miR-4315, hsa-miR-4257, hsa-miR-1277-5p, hsa-miR-629-3p, hsa-miR-149-3p, hsa-miR-4420, hsa-miR-760, hsa-miR-122-5p, hsa-miR-8052, hsa-miR-4745-5p, hsa-miR-6790-5p, hsa-miR-1910-3p, hsa-miR-6734-3p, hsa-miR-1284, hsa-miR-197-3p, hsa-miR-340-5p, hsa-miR-6516-3p, hsa-miR-3155b, hsa-miR-8086, hsa-miR-6807-5p, hsa-miR-148b-3p, hsa-miR-30b-3p, hsa-miR-106b-5p, hsa-miR-4713-5p,
hsa-miR-498-5p, hsa-miR-4747-3p, hsa-miR-520a-3p, hsa-miR-339-5p, hsa-miR-548bb-3p, hsa-miR-6514-5p, hsa-miR-6865-3p, hsa-miR-6783-3p, hsa-miR-129-5p, hsa-miR-4733-3p, hsa-miR-6780b-5p, hsa-miR-1208, hsa-miR-372-3p, hsa-miR-1264, hsa-miR-3685, hsa-miR-16-5p, hsa-miR-6788-5p, hsa-miR-887-5p, hsa-miR-8064, hsa-miR-7106-3p, hsa-miR-499a-5p, hsa-miR-6823-3p, hsa-miR-3198, hsa-miR-548aw, hsa-miR-143-5p,
hsa-miR-411-3p

microRNA set: sperm flagellum (GO:0036126)
